Organism: Homo sapiens
Source: Harmonizome dataset HPO Gene-Disease Associations
Set type: phenotype
Association: gene-phenotype associations by mapping disease genes to disease phenotypes
Measurement: association by data aggregation

Genes (19):
BEAN1, SCN8A, TBP, MRE11, ITPR1, ATXN2, SPTBN2, KCND3, SPG11, VLDLR, ATXN1, ATXN3, SETX, CACNA1A, APTX, FGF14, AFG3L2, WWOX, CACNB4

Gene set: gaze-evoked nystagmus
Nystagmus made apparent by looking to the right or to the left. (Human Phenotype Ontology, HP_0000640)
Link: http://compbio.charite.de/hpoweb/showterm?id=HP:0000640
